Organism: Homo sapiens
Source: ChEA3 tissue library, heart
Content: genes co-expressed with the factor in samples of this tissue

Co-expressed genes (300):
DLX5, TMEM92, CENPW, ARID3A, NECTIN4, PITX1, NKAIN4, TMEM200B, CMTM7, RPS14, FOXP3, RPS19, SLC30A8, EME1, SLC19A1, AGBL5, MED15P9, ATP12A, CLDN10, HPCA, PABPC3, RPS3, SYCE1L, RPL31P11, RSPO2,
RPL36A, RPL31, EPSTI1, FAM133DP, GS1-309P15.4, RPS23, RAD9A, RP11-112J1.1, TFAP2A, SLC6A15, SNRPF, FIMP1, RPS27A, RPL23AP57, HPGD, RP11-356M20.2, NACA4P, AC009245.3, PCDHA5, SH2D7, TBCA, GS1-393G12.13, RSPH9, RPS28, PCDH8,
RPL23AP38, ATP6V1C2, HMGN1P38, RPL37A, TTC22, RPL38, DEGS2, AP000568.2, RP11-312J18.5, RP11-350G24.2, CCDC74BP1, TXNDC17, B3GNT4, CNTD1, RPL12P13, GPR87, RPLP1, HOXB5, RPL10AP6, RP11-290O12.1, TRMT112, CXCL14, CLUL1, UNC93A, RPS2P7,
FOXQ1, RPL21P134, MTATP8P1, GRIN3B, POU5F1B, RP11-367E12.4, RP11-758I14.3, CENATAC, DOC2A, SNRPB2, GCC1, RPL34, KCNH8, S100A14, RNASEK-C17orf49, S100Z, HMGB1P5, GATA3, FOXF1, RPL41, P2RY11, DPPA3, GATC, LRRC75A, RPL37,
HOXA13, TMEM229A, EGFL6, RPL35A, MMACHC, KCNK12, FSCN3, GPR83, RP1-190J20.2, ERN2, GPR37L1, APOC1P1, IGDCC3, RPL23AP61, BRF2, XAGE2, CRH, CAPN12, PFDN4, NODAL, RPL23AP31, CIMIP2A, RPA3, PRSS16, CPN1,
NPC2, DDTL, GLCCI1, RP11-341N2.5, CCDC152, CLEC1B, PROSER2, C1orf56, BLOC1S4, CATSPERH, P2RX5-TAX1BP3, KLLN, AMN, EIF5AL1, DPP10, TNFSF15, PCDHA12, SUPT3H, GTF2IRD1P1, EGFL8, DLX6, GSTA2, RP11-179A10.2, ZBED2, RPL17-C18orf32,
PTRHD1, SST, DMRT1, HOXB8, RP5-928E24.4, RP11-529J17.3, CASKIN1, ZNF428, RP11-468E2.2, RAD51, KMO, PKIB, PDZD7, DAQB-143M3.10, RNF39, POLR2E, XKR6, NAP1L1P3, APOC1, SDR16C5, CTD-2192J16.22, RUMY4, CABP7, PRICKLE4, CAMLG,
GABRG2, NSUN5, SELENOH, SUMO2, SNRPD1, BEX5, B3GAT2, SNRPG, NUDT17, DLX4, RIMS2, RP1-296G17.3, PPT2-EGFL8, DRC12, RPS6P12, SPINT2, NSA2, NSUN5P2, RPL36, CORO2A, CST4, CELF4, ABT1, TVP23A, OXGR1,
PSMC1P10, RPL27A, RASSF6, ARG2, TSPAN6, PDGFA, WNT16, RPS2P55, NEUROD1, CDKN1C, DEFA6, ANP32B, RPS26, RP11-315D16.2, SEM1, AMZ2P1, CLDN22, GID8, TOMM20L, SNX22, SC22CB-1E7.1, DMRTA2, TMA16, MARVELD2, ERP29,
NOG, AARD, PCDH11Y, RPS21, GPR62, LDLRAD2, GSTA3, C5orf63, RPL13AP17, RP11-561B11.2, RP1-292B18.1, RPS6P22, DENND1A, UBA52, PRAC1, EPCAM, GULP1, TMEM98, RPL5P34, BASP1, ARL4D, BRD7P2, XXBAC-BCX105D18.9, SERP1, SOWAHA,
SHH, GJB1, RP11-804M7.1, PLD4, XCL1, CTB-96E2.2, GGACT, AL928654.7, CNIH4, PIN4, ZNF736P9Y, HNRNPA0, SRSF12, EIF2S2P3, COMMD6, SRP72, OTX2, TOMM22, SRP14, TMA7, CENPS-CORT, LSM8, OCIAD2, USP27X, AJAP1,
EEF1A1P25, SERPINB9, NUCKS1P1, KLRG2, SMLR1, CETN3, RPS13P2, TSEN34, RBIS, CTSE, NUFIP1, AP4M1, MIS18A, CALY, KANK4, SHTN1, KAAG1, PAICSP7, HDAC2, HNRNPF, RPS29, EMX1, CLDN19, MNX1, EIF2S2

Transcription factor: DLX3 (distal-less homeobox 3)
